# central tolerance induction

Organism: Rattus norvegicus
Source: Gene Ontology annotations
Aspect: biological process
Evidence codes: ISO sequence orthology

Tolerance induction in the central lymphoid organs: the thymus and bone marrow.

Genes annotated directly (1):
- Foxj1 (forkhead box J1): involved in, ISO

Further genes annotated to more specific terms (1):
Aire

Identifier: GO:0002508
Parent terms: is a tolerance induction
Child terms with annotated genes: central tolerance induction to self antigen (1)
